Organism: Rattus norvegicus
Source: Alliance of Genome Resources disease annotations
Evidence codes: IEA electronic annotation

Associated genes (1):
- Cd320 (CD320 molecule): implicated via orthology, IEA based on CD320 (Hsa), Cd320 (Mmu)

Disease: methylmalonic acidemia due to transcobalamin receptor defect
A methylmalonic acidemia characterized by autosomal recessive inheritance of low uptake of transcobalamin-bound cobalamin, but normal conversion to adenosylcobalamin and methylcobalamin and that has material basis in mutation in the CD320 gene.
Identifier: DOID:0060741
Synonyms: MATR; methylmalonic acidemia, TCblR type; methylmalonic aciduria due to transcobalamin receptor defect; methylmalonic aciduria, transient, due to transcobalamin receptor defect
Parent terms: is a methylmalonic acidemia
